Organism: Homo sapiens
Source: xCell

Signature 1 from HPCA (153):
ATG5, GPKOW, CD244, KIF14, GLMN, GNLY, HMGN4, ARPC2, AK2, GMEB1, NKG7, SOS1, NCR3, GZMA, ZMAT5, MSH3, SFXN1, TAF1B, GPR68, IL12RB1, IL2RA, ZBTB16, RACGAP1, FASLG, CCNF,
GYG1, DR1, RBL1, HMOX2, ATP8B4, CEP55, PVRIG, PRF1, GPR171, NUSAP1, CXCR6, CDC25C, AURKA, HNRNPUL1, GPR15, PDE4A, DAXX, DLGAP5, LAIR2, CENPN, PSMA3, RPA1, IKZF4, NEK2, PTPN9,
ZNF174, PSTPIP1, CD2, ASXL2, LIM2, TBX21, GZMK, PSMC4, CCR2, HJURP, TOP3B, IL2RB, ZNF668, NCAPD3, TMPO, SPC25, CD96, GLO1, MTDH, CHMP4A, BUB1, GZMB, KLRG1, STIP1, ACD,
PSMB2, CD40LG, CLPP, ACTR8, PTPN4, SMC2, PTP4A2, UEVLD, RANBP3, CD300A, WBP11, IL18RAP, VANGL1, HAT1, DBF4, PFN1, IFT25, KIF2C, POP4, PPID, LTA, PLK4, RALY, KIF2A, ARPC5L,
RGS9, UCHL5, IL4, ARMC1, KIF22, CCR3, PTPN7, ZBTB32, MMP25, CHEK1, CPAP, CENPA, CLIC1, TOR1AIP1, KLHL7, ITGB7, CCR5, PPP1CA, SLC26A4, NCDN, GLE1, ITGAL, RRM2, CXCR3, KIF11,
SF3B4, TINF2, GZMH, CIAO2B, CD247, PSMD13, GPI, CD101, PDE6D, H2AX, RNF167, LAG3, IL5, RRM1, IL13, GRAP2, LCP2, MKI67, SAC3D1, TPX2, ECT2, RAD50, ESS2, FAM120A, CHST12,
IL26, ABCD2, PEX2

Signature 2 from HPCA (164):
UEVLD, CENPN, SASH3, ASXL2, RRM2, AURKA, GLMN, GZMH, POP4, PDE4A, PTPN9, GPKOW, PPP1CA, DAXX, MTDH, LAG3, CDC25C, PSMC4, SF3B4, MRPS15, CXCR3, FAM120A, PLK4, KIF2C, CHMP4A,
DRG2, CDC123, PIAS4, DLGAP5, IL12RB1, GLO1, ASCC1, COMMD8, PRF1, ZCCHC4, FASLG, TDP1, GNLY, SFXN1, GMEB1, ZNF174, IL26, GRAP2, PDE6D, ACD, PTPN7, SLC25A32, CDK1, GPR68, CEP55,
CLPP, UCHL5, TMPO, GYG1, KLRG1, RNF167, PEX2, ATG5, GMIP, PSMD13, GLE1, STIMATE, CCR2, SPC25, PTPN4, RANBP3, ITGB7, CXCR6, TOR1A, CLIC1, NFKBIB, RNF6, DBR1, STIP1, GPR15,
GPR171, WBP11, IL5, NMT1, PSMB2, CCNF, CDC5L, FAF1, TPX2, CSTF1, CIAO1, HJURP, COX8A, IL2RA, ARPC2, HMOX2, KLHL7, TTK, TOP3B, IL13, GZMA, DR1, BUB1, NEK2, ZBTB16,
RBL1, CCR5, MKI67, PTP4A2, ATP8B4, ESS2, IFNG, CENPA, ECT2, PSMA3, ZNF668, ACTR8, LAIR2, LTA, SMC2, ITGAL, CD101, TIPRL, MNAT1, CD247, IL4, PSTPIP1, IL2RB, PVRIG, HIC1,
ABCD2, ZBTB32, PUF60, IKZF4, INPP4A, GZMB, NCR3, SRF, PSMD14, LIM2, TAF1B, PSMA1, GZMK, IFT25, CCR3, SOS1, STX8, TBX21, NCDN, RGS9, ARPC5L, CD96, H2AX, PPID, ARMC1,
GPI, CCNA2, RRM1, DCAF7, MMP25, ARPP19, TOR1AIP1, VANGL1, CD2, LCP2, DBF4, MSH3, SLC26A4, CIAO2B

Signature 3 from HPCA (183):
ABCD2, ACD, ACTR8, AGGF1, AMZ2, ARPC2, ARPP19, ASCC1, ASXL2, ATG5, ATP8B4, AURKA, BARD1, BUB1, CCL1, CCNA2, CCNF, CCR2, CCR3, CCR5, CD101, CD2, CD244, CD247, CD300A,
CD40LG, CD96, CDC123, CDC25C, CDK1, CENPA, CENPN, CEP55, CHMP4A, CIAO1, CIAO2B, CLIC1, CLPP, COLQ, COMMD8, COX8A, CSNK1G1, CTLA4, CXCR3, CXCR6, DAXX, DBF4, DBR1, DCLRE1A, DLGAP5,
DR1, DRG2, ECT2, ESS2, FAM120A, FASLG, FZR1, G3BP2, GLE1, GLMN, GLO1, GMEB1, GMIP, GNLY, GPI, GPKOW, GPR15, GPR171, GPR68, GRAP2, GYG1, GZMA, GZMB, GZMH, GZMK,
H2AX, HIC1, HIVEP3, HJURP, HMOX2, HNRNPF, IFNG, IFT25, IKZF4, IL12RB1, IL13, IL26, IL2RA, IL2RB, IL4, IL5, INPP4A, ITGAL, ITGB7, KIF14, KIF22, KIF2A, KIF2C, KLHL7, KLRG1,
LAG3, LAIR2, LCP2, LIM2, LTA, MELK, MKI67, MMP25, MNAT1, MSH3, MTDH, NCDN, NCR3, NEK2, NFKBIB, NKG7, NMT1, PBK, PDE4A, PDE6D, PEX2, PLK4, POP4, PPID, PPP1CA,
PRF1, PSMA3, PSMB2, PSMC4, PSMD13, PSMD14, PSMD4, PSMD7, PSTPIP1, PTP4A2, PTPN4, PTPN7, PTPN9, PVRIG, RAD21, RAD50, RANBP3, RB1, RBL1, RC3H2, RGS9, RNF167, RRM1, SASH3, SCAMP2,
SF3B4, SFXN1, SH2D1A, SHMT2, SLAMF1, SLC25A32, SLC26A4, SLC61A1, SMC2, SOS1, SPC25, STIMATE, STIP1, STX8, TAB2, TACC3, TAF1B, TBX21, TIPRL, TMPO, TOP3B, TOR1AIP1, TPX2, UCHL5, UEVLD,
USP1, VANGL1, WBP11, ZBTB16, ZBTB32, ZCCHC4, ZNF174, ZNF668

Cell type: Tgd cells
